inherited susceptibility to asthma
Homo sapiens, GenCC gene-disease validity submissions

Identifier: MONDO:0010940

Genes (2):
- ADRB2 (adrenoceptor beta 2): limited (autosomal dominant, PanelApp Australia) PMID:15724149
- MUC7 (mucin 7, secreted): limited (autosomal dominant, PanelApp Australia)
